Phenotype: vesicle organization variant
Species: Caenorhabditis elegans
Database: WormBase phenotype annotations
Description: Animals display variations in the distribution of spherical membrane-bound fluid-filled organelles, compared to that observed in control animals.
Identifier: WBPhenotype:0001671
Parent terms: is a physiology phenotype; is a cell component morphology variant
Child terms with annotated genes: vesicle morphology variant (366); vesicle number variant (13)
Further genes annotated only to more specific terms: 375

Genes whose perturbation gives this phenotype (3):
- dyn-1 (Dynamin): (RNAi) WBPaper00027659
- itsn-1 (Intersectin-1;SH3 domain-containing protein): (allele) WBPaper00031546
- unc-26 (Synaptojanin): (allele) WBPaper00004275
